# MP_ABNORMAL_NK_CELL_PHYSIOLOGY

Organism: Mus musculus
Source: MSigDB 2026.2.Mm, Mammalian Phenotype Ontology

any functional anomaly of a lymphocyte that can spontaneously kill a variety of target cells without prior antigenic activation via germline encoded activation receptors, and also regulate immune responses via cytokine release and direct contact with other cells

Members (109):
- 1700016L21Rik (RIKEN cDNA 1700016L21 gene)
- Atf2 (activating transcription factor 2)
- Bloc1s3 (biogenesis of lysosomal organelles complex-1, subunit 3)
- Bloc1s6 (biogenesis of lysosomal organelles complex-1, subunit 6, pallidin)
- Card11 (caspase recruitment domain family, member 11)
- Cd226 (CD226 antigen)
- Cd244a (CD244 molecule A)
- Cd247 (CD247 antigen)
- Cd28 (CD28 antigen)
- Cd44 (CD44 antigen)
- Cd96 (CD96 antigen)
- Cebpg (CCAAT/enhancer binding protein gamma)
- Clnk (cytokine-dependent hematopoietic cell linker)
- Cx3cr1 (C-X3-C motif chemokine receptor 1)
- Cxcr4 (C-X-C motif chemokine receptor 4)
- Dtnbp1 (dystrobrevin binding protein 1)
- Elf4 (E74 like ETS transcription factor 4)
- Ets1 (Ets proto-oncogene 1, transcription factor)
- Fas (Fas cell surface death receptor)
- Fasl (Fas ligand)
- Fcer1g (Fc receptor, IgE, high affinity I, gamma polypeptide)
- Fcgr3 (Fc receptor, IgG, low affinity III)
- Flt3 (FMS-like tyrosine kinase 3)
- Foxq1 (forkhead box Q1)
- Fyn (Fyn proto-oncogene, Src family tyrosine kinase)
- Gab3 (growth factor receptor bound protein 2-associated protein 3)
- Gadd45g (growth arrest and DNA-damage-inducible 45 gamma)
- Gfi1 (growth factor independent 1 transcription repressor)
- Gm36723 (predicted gene, 36723)
- Gzmb (granzyme B)
- H2-M3 (histocompatibility 2, M region locus 3)
- Hcst (hematopoietic cell signal transducer)
- Hps1 (HPS1, biogenesis of lysosomal organelles complex 3 subunit 1)
- Icos (inducible T cell co-stimulator)
- Ifnar1 (interferon (alpha and beta) receptor 1)
- Ifnar2 (interferon (alpha and beta) receptor 2)
- Ifng (interferon gamma)
- Ifngr1 (interferon gamma receptor 1)
- Ikzf1 (IKAROS family zinc finger 1)
- Il12a (interleukin 12a)
- Il12b (interleukin 12b)
- Il12rb2 (interleukin 12 receptor, beta 2)
- Il15 (interleukin 15)
- Il15ra (interleukin 15 receptor, alpha chain)
- Il18 (interleukin 18)
- Il18r1 (interleukin 18 receptor 1)
- Il2 (interleukin 2)
- Il21r (interleukin 21 receptor)
- Il2rg (interleukin 2 receptor, gamma chain)
- Inpp5d (inositol polyphosphate-5-phosphatase D)
- Irak4 (interleukin-1 receptor-associated kinase 4)
- Irf1 (interferon regulatory factor 1)
- Itgal (integrin alpha L)
- Itgb2 (integrin beta 2)
- Kctd9 (potassium channel tetramerisation domain containing 9)
- Klra1 (killer cell lectin-like receptor, subfamily A, member 1)
- Klrb1b (killer cell lectin-like receptor subfamily B member 1B)
- Klre1 (killer cell lectin-like receptor family E member 1)
- Klrk1 (killer cell lectin-like receptor subfamily K, member 1)
- Lag3 (lymphocyte-activation gene 3)
- Lcp2 (lymphocyte cytosolic protein 2)
- Lgmn (legumain)
- Lmbr1l (limb region 1 like)
- Lrba (LPS-responsive beige-like anchor)
- Ltbr (lymphotoxin B receptor)
- Lyst (lysosomal trafficking regulator)
- Map3k8 (mitogen-activated protein kinase kinase kinase 8)
- Myc (Myc proto-oncogene, bHLH transcription factor)
- Myd88 (myeloid differentiation primary response gene 88)
- Ncr1 (natural cytotoxicity triggering receptor 1)
- Nfil3 (nuclear factor, interleukin 3, regulated)
- Nfkbid (nuclear factor of kappa light polypeptide gene enhancer in B cells inhibitor, delta)
- Npc2 (NPC intracellular cholesterol transporter 2)
- Oca2 (oculocutaneous albinism II)
- Plcg2 (phospholipase C, gamma 2)
- Ppp3cb (protein phosphatase 3, catalytic subunit, beta isoform)
- Prdx1 (peroxiredoxin 1)
- Prf1 (perforin 1 (pore forming protein))
- Prkdc (protein kinase, DNA activated, catalytic polypeptide)
- Ptprc (protein tyrosine phosphatase receptor type C)
- Rab27a (RAB27A, member RAS oncogene family)
- Rac2 (Rac family small GTPase 2)
- Rag1 (recombination activating 1)
- Rag2 (recombination activating gene 2)
- Rhbdd3 (rhomboid domain containing 3)
- Rnf19b (ring finger protein 19B)
- S1pr5 (sphingosine-1-phosphate receptor 5)
- Sh2d1a (SH2 domain containing 1A)
- Sh2d1b1 (SH2 domain containing 1B1)
- Sh2d1b2 (SH2 domain containing 1B2)
- Slamf7 (SLAM family member 7)
- Snrnp40 (small nuclear ribonucleoprotein 40 (U5))
- Stat1 (signal transducer and activator of transcription 1)
- Stat4 (signal transducer and activator of transcription 4)
- Stat5a (signal transducer and activator of transcription 5A)
- Stat5b (signal transducer and activator of transcription 5B)
- Stx11 (syntaxin 11)
- Tap2 (transporter 2, ATP-binding cassette, sub-family B (MDR/TAP))
- Tapbp (TAP binding protein)
- Tbx21 (T-box 21)
- Ticam1 (TIR domain containing adaptor molecule 1)
- Tlr3 (toll-like receptor 3)
- Tlr9 (toll-like receptor 9)
- Tnfsf10 (tumor necrosis factor (ligand) superfamily, member 10)
- Txnip (thioredoxin interacting protein)
- Tyrobp (TYRO protein tyrosine kinase binding protein)
- Unc13d (unc-13 homolog D)
- Vav1 (vav guanine nucleotide exchange factor 1)
- Xpa (xeroderma pigmentosum, complementation group A)

Exact source: MP:0010766
